# Bruck syndrome

Organism: Homo sapiens
Source: GenCC gene-disease validity submissions

Genes (2):
- PLOD2 (procollagen-lysine,2-oxoglutarate 5-dioxygenase 2): supportive (autosomal recessive, Orphanet) PMID:15523624 PMID:22689593
- FKBP10 (FKBP prolyl isomerase 10): supportive (autosomal recessive, Orphanet) PMID:22085994 PMID:22689593

Identifier: MONDO:0017195
